Organism: Rattus norvegicus
Source: miEAA, GO Annotations indirect mature

microRNAs (5):
rno-miR-181a-5p, rno-miR-30a-5p, rno-miR-30b-5p, rno-miR-30c-5p, rno-miR-34a-5p

microRNA set: replicative senescence (GO:0090399)
